# ZNF554 (zinc finger protein 554)

Organism: Homo sapiens
Source: ChEA3 tissue library, cervix
Content: genes co-expressed with the factor in samples of this tissue

Co-expressed genes (300):
SPN, FAM221A, ZC3H12D, ZNF430, TSLIG3C, LRRC57, PABIR3, ZNF674, ZNF716, ABHD1, MTFMT, GTF2IRD2, CCDC30, ATP6V0D2, REXO1L1P, DHODH, DOCK8-AS1, MDS2, RP11-586D19.1, CA5A, TSPAN10, ZSWIM7, USHBP1, HAMP, HINFP,
DAND5, SLC60A1, NIBAN3, MITD1, ZNF677, ENPP6, TRIM73, ASPA, KCNJ6, TMEM130, IGHVII-30-43, CFAP107, CCDC150, LYPD5, KCNG4, ZNF788P, PCDHA9, DDX50P1, ZNF793, ZNF713, CPAMD8, PPM1K, SLC11A1, NPFFR1, ZNF843,
PPP5D1P, NWD1, DNAH7, CGAS, TMEM266, ZBTB8B, PRSS27, SAG, TMEM116, KCNA7, TBC1D27P, AC111200.2, RASGRP3, CATSPERG, SLC7A7, SIGLEC10, RSPH3, CLN3, TCF23, ZIM3, CTB-134H23.3, ZNF382, GABPB2, ZDHHC24, PDCD6IPP2,
CABP4, ORAI2, SLC27A5, C2orf81, PCDHGA8, FAM9C, SSTR2, SLC24A4, GSTT4, SLC52A1, MSS51, SENP7, ZNF556, NOS2P3, GLB1L3, CTC-281F24.3, RPP14, ZNF829, CNKSR3, ZNF567, TMEM106A, SLC4A8, ZNF20, DDX25, ITIH5,
RP5-1000K24.2, TRAPPC2, TIPE3, XKR9, RUBCN, CD209, RPLP0P2, CCDC141, TNFSF14, ZNF506, AP4S1, STOML1, CDKAL1, PCBD2, DAPK2, CCDC157, ANKRD44, AS3MT, MR1, SAR1B, MYO1F, CYP4F8, DZANK1, C3orf62, CRYZL1,
PLIN5, KLRD1, AMD1P4, ST18, MCF2L2, USP8, ZNF26, HELB, BCL2L14, RP11-229P13.2, PTPN2, ZNF487, ADAMTSL3, PDE4C, HLA-DQA1, ZNF101, SNX22, PRR19, PGM5P2, WNT9B, FBXO27, SEC14L6, CFAP221, FAM151B, C15orf40,
ZNF321P, CCL16, TNFRSF9, ZNF429, PDE6A, ALG11, LIPT1, GCC2, HTN1, RP11-648O15.1, ZNF490, SCLT1, ZNF250, PTGES3L, METTL21A, AP006285.1, AP006285.2, RAB21, RPS6KA5, IPO5P1, RP3-499B10.3, RNF125, ZNF274, ZNF527, LAIR1,
PADI4, CMB9-22P13.1, NMNAT1, CYP2B6, BNIP3P37, OPRD1, TMEM108, IFT22, LMX1B, DISP2, DPH6, SULT2A1, ZNF99, RNF115, LILRA6, ST3GAL2, EXOSC1, DEPDC4, CCL22, CCDC24, USP9Y, CALCOCO2, SYP, TRPV1, SLFN12L,
DMC1, TMEM41B, ZC3H8, SLC35E3, BTBD19, PAAF1, SLC36A2, ZNF264, ZNF826P, TLCD3B, TAF8, OR7D2, TMEM213, OPA3, PLA2G4C, CFAP97D1, MED28, RCSD1, WDR17, RP11-58E21.1, ZNF726, LYRM4, ZNF665, NLRP12, GABRB3,
SERF1A, ZNF70, LRTOMT, PEX26, ZNF383, NMUR1, DRAXIN, IKZF3, SCIMP, LIN28A, PKD1L2, ZNHIT1, C6orf141, AC009967.3, C2orf92, JMJD1C, VAV1, RP11-333E13.4, ZNF419, BCAS4, SPATA21, FBXL18, RP11-730A19.5, FGD4, MAST1,
C9orf85, XPNPEP3, SLC15A2, ATG10, RP11-113I24.1, HRK, ZSCAN5A, SPINK9, ZNF724, SEPTIN14, TRAPPC4, TSLIG1, CNOT2, RP4-701O16.5, ZNF774, YIPF4, RSRC2, FCRL2, DTWD2, CCL5, CYTH4, DOCK8, CA5B, TTC7B, RP11-1348G14.1,
ATP1A4, XXBAC-BCX105G6.12, GUSBP5, BCORP1, USP15, PCDH11X, CCDC90B, ST8SIA4, SNX29P2, DLEC1, CCDC125, ZNF8, ZNF439, CNOT4, TBC1D32, MBD5, PRND, KLF8, CHST5, FHIT, RP11-1016B18.1, RGPD5, ACP3, WDR93, MRPL57
